Organism: Danio rerio
Source: ZFIN single-gene phenotypes, by affected structure or process
Aspect: zebrafish anatomy

Genes whose perturbation gives this phenotype (10):
- unc45b (unc-45 myosin chaperone B): (aplastic/hypoplastic) unc45b<sb60/sb60> ZDB-PUB-121130-10
- gdf5 (growth differentiation factor 5): (porosity) gdf5<uu3703/uu3703> (AB) ZDB-PUB-210710-11
- tbx5a (T-box transcription factor 5a): (aplastic) WT + MO3-tbx5a ZDB-PUB-030115-4
- ext2 (exostosin glycosyltransferase 2): (decreased size) ext2<tw25e/tw25e> ZDB-PUB-001101-7; (decreased size) ext2<to273b/to273b> ZDB-PUB-001101-7
- mir27a (microRNA 27a): (lacks all parts of type scapulocoracoid) AB + MO2-mir27a ZDB-PUB-170621-12; (lacks all parts of type cleithrum) AB + MO2-mir27a ZDB-PUB-170621-12
- shha (sonic hedgehog signaling molecule a): (morphology) shha<tq252/tq252> ZDB-PUB-001101-7
- fgf20a (fibroblast growth factor 20a): (alignment pectoral fin) fgf20a<zp3/zp3> (AB) ZDB-PUB-140102-8
- aldh1a2 (aldehyde dehydrogenase 1 family, member A2): (absent) aldh1a2<u11/u11> ZDB-PUB-020820-12
- meox1 (mesenchyme homeobox 1): (asymmetrical) meox1<tm26/tm26> (TU) ZDB-PUB-181003-18
- b3galt6 (beta-1,3-galactosyltransferase 6): (bone mineralization delayed) b3galt6<cmg20/cmg20> ZDB-PUB-201229-37

Further genes annotated to more specific terms (27):
- b3gat3 (beta-1,3-glucuronyltransferase 3 (glucuronosyltransferase I))
- bbs7 (Bardet-Biedl syndrome 7)
- cfdp1 (chromatin remodeling protein CFDP1)
- edn1 (endothelin 1)
- enpp1 (ectonucleotide pyrophosphatase/phosphodiesterase 1)
- fgf24 (fibroblast growth factor 24)
- fgf8a (fibroblast growth factor 8a)
- fosab (Fos proto-oncogene, AP-1 transcription factor subunit b)
- gnptab (N-acetylglucosamine-1-phosphate transferase subunits alpha and beta)
- hes4 (hes family bHLH transcription factor 4)
- kat2a (lysine acetyltransferase 2A)
- kat2b (lysine acetyltransferase 2B)
- nomo (nodal modulator)
- ostn (osteocrin)
- panx3 (pannexin 3)
- pdlim7 (PDZ and LIM domain 7)
- prdm1a (PR domain containing 1a, with ZNF domain)
- rnf2 (ring finger protein 2)
- slc10a7 (solute carrier family 10 member 7)
- slc35b2 (solute carrier family 35 member B2)
- smo (smoothened, frizzled class receptor)
- sox9a (SRY-box transcription factor 9a)
- sox9b (SRY-box transcription factor 9b)
- sp7 (Sp7 transcription factor)
- stat3 (signal transducer and activator of transcription 3 (acute-phase response factor))
- sumf1 (sulfatase modifying factor 1)
- tgfb3 (transforming growth factor, beta 3)

Phenotype: pectoral girdle
Anatomical cluster of paired dermal and endochondral bones that attaches to the dorso-posterior part of the cranium, and support the radials and pectoral fin. It consists of two components: the primary pectoral girdle consisting of the endochondral coracoid, scapula and mesocoracoid bones, and the secondary pectoral girdle consisting of the dermal posttemporal, supracleithrum, cleithrum and poscleithrum(thra) bones.
Identifier: ZFA:0000407
Synonyms: pectoral girdles
Parent terms: is a anatomical entity; is a anatomical cluster; part of pectoral fin skeleton
Child terms with annotated genes: cleithrum (24); coracoid (1); postcleithrum (1); scapulocoracoid (5)
